microRNA set: Fgfr1
Species: Mus musculus
Database: miEAA, NPInter mature

microRNAs (14):
mmu-miR-551b-3p mmu-miR-216b-5p mmu-miR-411-3p mmu-miR-501-3p mmu-miR-1894-3p mmu-miR-466f-3p mmu-miR-704 mmu-miR-1949 mmu-miR-500-3p mmu-miR-743a-3p mmu-miR-504-5p mmu-miR-669f-3p mmu-miR-743b-3p mmu-miR-466l-3p
